Organism: Mus musculus
Source: Mouse Genome Informatics, Mammalian Phenotype annotations of single-gene genotypes

Genes whose perturbation gives this phenotype (1):
- Htr3a (5-hydroxytryptamine (serotonin) receptor 3A): Htr3a<tm1Ckn>/Htr3a<tm1Ckn> PMID:15201326

Phenotype: urethra obstruction
any impediment or blockage of the canal through which urine is discharged from the bladder in most mammals and through which semen is discharged in the male; usually caused by calculus, or plugs composed of proteinaceous material, cellular debris and possibly crystals
Identifier: MP:0011801
Synonyms: urethral obstruction; urethral plug
Parent terms: is a abnormal urethra morphology
